Organism: Danio rerio
Source: Gene Ontology annotations
Aspect: molecular function
Evidence codes: IBA biological aspect of ancestor; IEA electronic annotation; ISS sequence or structural similarity

Genes annotated directly (2):
- spdl1 (spindle apparatus coiled-coil protein 1): enables, ISS; IBA; IEA
- cenpe (centromere protein E): enables, IEA

GO term: kinetochore binding
Binding to a kinetochore, a proteinaceous structure on a condensed chromosome, beside the centromere, to which the spindle fibers are attached.
Identifier: GO:0043515
Parent terms: is a binding
